Organism: Homo sapiens
Source: Harmonizome dataset NURSA Protein Complexes
Set type: protein complex
Association: protein-protein complex associations by identification of protein in complex recovered using IP-MS
Measurement: protein complex by immuno-precipitation followed by mass spectrometry

Genes (67):
ATF7, CCT8, DDX5, DHX15, DLAT, DSG1, DSP, ECM2, EEF1A1, EEF1A2, ELAVL1, ENO1, FES, FHL3, FLNA, FNDC11, GAPDH, GNL1, GTF2I, HNRNPM, HNRNPU, HSP90AB1, HSPA1A, HSPA1B, HSPA2,
HSPA5, HSPA6, HSPA8, IGFBP3, ITIH3, LMNA, MACO1, MRPL10, NDRG1, NSD2, NUCLEOLIN, PAXBP1, PCBP2, PCYT1B, PLEKHM1, PNO1, POLDIP3, POLR2E, PURB, RAB37, RBBP4, RFC2, RFC5, RPL7, RUVBL2,
SFPQ, SHROOM3, TAF10, TERF1, TFIP11, TOP2A, TOP2B, TRIP13, TUBA1C, TUBA3E, TUBA4A, TUBB, TUBB2A, TUBB3, TUBB4B, TUBB6, VIM

Gene set: BL6638 (GNL1)
